abnormal myogenesis
Mus musculus, Mouse Genome Informatics, Mammalian Phenotype annotations of single-gene genotypes

anomaly in embryonic formation of muscle cells or fibers

Identifier: MP:0000729
Synonyms: myogenesis abnormalities
Parent terms: is a abnormal muscle development
Child terms with annotated genes: abnormal myotome development (17); abnormal myoblast differentiation (10); abnormal muscle precursor cell morphology (4); abnormal hypoglossal cord morphology (2); abnormal myoblast proliferation (4); abnormal myotube morphology (10); increased myoblast apoptosis (1)

Genes whose perturbation gives this phenotype (24):
- Slk (STE20-like kinase): Slk<Gt(BC0415)Wtsi>/Slk<Gt(BC0415)Wtsi> PMID:24868594
- Dll1 (delta like canonical Notch ligand 1): Dll1<tm1Gos>/Dll1<tm2Gos> PMID:19144989
- Meox2 (mesenchyme homeobox 2): Meox2<tm1Vpa>/Meox2<tm1Vpa> PMID:10403250
- Cxcr4 (C-X-C motif chemokine receptor 4): Cxcr4<tm1Qma>/Cxcr4<tm1Qma> PMID:16166380
- Trim72 (tripartite motif-containing 72): Trim72<tm1Ygko>/Trim72<tm1Ygko> PMID:20139895
- Six1 (sine oculis-related homeobox 1): Six1<tm1Mair>/Six1<tm1Mair> PMID:12668636; Six1<tm2.2Mair>/Six1<tm2.2Mair> PMID:22945933
- Pax3 (paired box 3): Pax3<Sp-2H>/Pax3<Sp-2H> PMID:7600971; Pax3<Sp>/Pax3<Sp> PMID:16951257; Pax3<tm1Buck>/Pax3<tm1Buck> PMID:14665670; 3 more
- Nkx2-5 (NK2 homeobox 5): Nkx2-5<tm1Wehi>/Nkx2-5<tm1Wehi> PMID:7628699
- Trio (triple functional domain (PTPRF interacting)): Trio<tm1Mst>/Trio<tm1Mst> PMID:11050238
- Dock1 (dedicator of cytokinesis 1): Dock1<tm1Jfco>/Dock1<tm1Jfco> PMID:20829512; Dock1<tm1.1Ysfk>/Dock1<tm1.1Ysfk> PMID:20829512
- Flnc (filamin C, gamma): Flnc<tm1Lmk>/Flnc<tm1Lmk> PMID:16914736
- Capn6 (calpain 6): Capn6<tm1Hiso>/Y PMID:23935533
- Abl1 (Abl proto-oncogene 1, non-receptor tyrosine kinase): Abl1<tm1.1Gcos>/Abl1<tm1.1Gcos> PMID:21212806; Abl1<tm1.1Gcos>/Abl1<+> PMID:21212806
- Itgb1 (integrin beta 1 (fibronectin receptor beta)): Itgb1<tm2Son>/Itgb1<tm2Son> PMID:12620989
- Myod1 (myogenic differentiation 1): Myod1<tm1Jae>/Myod1<tm1Jae> PMID:21212806
- Rela (Rela proto-oncogene, NFKB subunit): Rela<tm1Yuo>/Rela<tm1Yuo> PMID:18299349
- Met (met proto-oncogene, receptor tyrosine kinase): Met<tm1Kln>/Met<tm1Kln> PMID:11430831; Met<tm2Kln>/Met<tm2Kln> PMID:11430831; Met<tm1Cbm>/Met<tm1Cbm> PMID:7651534
- Lbx1 (ladybird homeobox 1): Lbx1<tm1Gld>/Lbx1<tm1Gld> PMID:10603357
- Myog (myogenin): Myog<tm1Whk>/Myog<tm1Whk> PMID:7532173
- Myof (myoferlin): Myof<tm1Mcn>/Myof<tm1Mcn> PMID:16280346
- Gab1 (growth factor receptor bound protein 2-associated protein 1): Gab1<tm5Wbm>/Gab1<tm5Wbm> PMID:17881575
- Ep300 (E1A binding protein p300): Ep300<tm1Reck>/Ep300<+> PMID:14517256
- Foxk1 (forkhead box K1): Foxk1<tm1Djg>/Foxk1<tm1Djg> PMID:12446708
- Tbx1 (T-box 1): Tbx1<tm1Pa>/Tbx1<tm1Pa> PMID:15385444

Further genes annotated to more specific terms (30):
Aph1a, Arhgap26, Creb1, Disp1, Dll3, Dmd, Dmrt2, Dusp1, Kdm6a, Kmt2a, Knk, Mapk14, Mecom, Mesp2, Msgn1, Myf5, Myf6, Myh3, Mymk, Mymx, Pax1, Pdgfra, Prdm1, Prmt7, Rbl2,
Rtel1, Sox15, Syisl, Tmem182, Wdr19
